ZNF735 (zinc finger protein 735)
Homo sapiens, ChEA3 tissue library, retina

Content: genes co-expressed with the factor in samples of this tissue

Co-expressed genes (300):
RP11-421H10.2, PHB1P14, CYB5AP4, RP11-629O19.1, CTD-2335L22.6, RP11-774G5.1, RP11-289E15.1, KIR3DP1, OR5AU1, OR4A13P, AC097463.1, AGXT2, KRTAP11-1, MTND4P16, OR7D4, FAM197Y2, LL22NC03-30E12.11, CDY5P, CDY9P, IGHV3-42, SLC22A10, RPL12P22, KRTAP6-2, IGHVII-15-1, RBM22P7,
RP11-844G16.1, RP11-497J7.1, AC006133.3, OR5M14P, RP11-286H14.2, AC098592.6, RP11-468N14.12, RP11-97I14.1, MTCO1P52, RBM11P1, RP11-1267H10.3, AC006390.4, VN1R71P, OR8C1P, NPM1P17, MEPE, RP11-626K17.5, IGHV3-62, OTOL1, CXCR2P1, TRIM77BP, HNRNPA3P10, H3P38, TRAV34, SNRPGP16,
RP11-272P10.3, GCNT1P5, TXNDC8, OR5F1, RP11-255B23.1, GML, TRAV26-1, EPB42, RPL31P57, IGHV3OR16-11, OR5B15P, FRG2HP, DNTT, GNPATP, EDDM3B, RETNLB, VN1R70P, ZNF736P3Y, NCR2, RP11-294C11.11, AGGF1P5, OR5AZ1P, TAF9P1, TAF9P2, RPTN,
TRAV8-1, MTND3P19, OTOP1, UGT2B11, OR51A5P, TRAV12-3, RP11-217F16.1, PHKBP1, OR9G3P, OFD1P1Y, OR7A3P, SLC4A1APP1, FBXO39, OR6D1P, DTHD1, SSR1P1, TRMT112P5, OR8B8, OR7E97P, IGHV3-29, CTD-2267G17.2, TRGC1, MTCO3P10, RP11-587P21.1, ELL2P3,
BSNDP4, ABCC12, AKR1D1, MTND2P18, C9, RP11-796L2.1, HMGN1P19, RP1-151B14.9, KRT77, AC092646.1, GOLGA6C, MRPS33P3, TOMM22P6, OR6S1, SETP12, MTCO2P6, PDILT, POM121L2, MTND1P6, RP11-589F4.2, OR14I1, CH507-145C22.2, FAM197Y4, FADS2B, RP11-415D17.1,
MTCYBP15, CAPNS1P1, RP5-1059H15.1, MTNR1B, POTEG, C12orf42, TRAV12-2, PRR13P4, SULT6B1, OR8B2, RP11-149P14.1, OR11I1P, UBTFL10, OR4K12P, TP53TG3, RFPL3, PRAMEF15, PGAM4P2, CTA-369K23.1, MTHFD2P4, MTND5P17, OR56A4, MOGAT1, CR1L, OR6K2,
RP11-397D21.1, CYP2A7, CRP, NANOGP6, PRAMEF31P, AP000403.3, MTND4LP12, GSTA5, MTCO3P20, USP17L23, AC108938.5, RPL29P25, SERPINA11, TUBB8P6, RP11-96K14.1, KRT2, OR51A8P, ECEL1P2, PSMC1P6, KRTAP20-3, MUCL1, RP11-1072N2.4, AK6P2, BTG4, OR2H5P,
OR1S1, RPL30P1, C3P1, OR6Y1, RP11-1217F2.21, LILRB1, SLC17A2, RBMY1F, KCNJ1, WASF5P, MAGEB16, AC005539.2, TMEM174, OR2B8, RP11-51L5.1, RPS14P7, AC006262.11, SPATA31F1, AC004866.3, OR4V1P, OR4X2, POTED, OR5AP2, RBMY1A1, NIPA2P2,
OR2T3, VN1R68P, PANX3, FAM197Y7, CYP4F2, SCGB1D4, DPPA3P2, CTD-3020H12.3, AC073465.2, MTCO1P8, RP11-506B6.5, CDY12P, CDY13P, IGHV3-30-2, TUBBP11, GLYCAM1, OR2AP1, CYP4F9P, REG3A, OR4C46, OR7A11P, BTF3L4P4, RP11-536C10.20, FRG2DP, CTD-2008O4.1,
RP11-1006G14.5, RP11-719L21.1, CTD-2343P13.1, RP11-38O14.5, OR5M5P, CCNYL3, OR4A17P, OR52K2, ABC7-481722F1.1, OR51A3P, OR2N1P, MORC1, GRXCR2, OR5M6P, AC111200.2, TMIGD3, OR2U1P, TAS2R62P, PAXBP1P1, ERICH4, REG1CP, RP11-285M22.2, RP11-93O17.1, OR1M1, OR5AK2,
OR7E8P, NPM1P2, EEF1DP6, RP11-6B19.3, OR10C1, OR4A50P, RP11-564H18.1, CTD-2060F24.1, AC005255.6, CDY19P, RP4-799G3.2, IGHV3-76, KIR2DL2, PRAMEF10, RP11-960H2.2, OR56A7P, KRTAP23-1, RP11-39H3.1, TOMM22P3, RP11-93B21.1, RP11-158D2.1, IL25, ELF5, IGHV3-38, RP11-593F5.1,
AC006335.10, IGHV3-79, RPL23P10, RP11-137P24.5, ACE3P, IL36RN, COX6B1P7, IGHVII-53-1, IGHVIII-67-4, PRAMEF29P, RP11-556I14.3, ATP5MC1P7, RP11-419M24.2, OR11H5P, RP1-269O5.3, OR2J2, RCBTB2P1, CTD-3187F8.15, GAPDHP17, HCG19P, RP11-740C1.2, AC006548.26, OR10D5P, RP11-646E18.3, KRTAP13-2
